# NKX3-1 (NK3 homeobox 1)

Organism: Homo sapiens
Source: ChEA3 tissue library, endocrine glands
Content: genes co-expressed with the factor in samples of this tissue

Co-expressed genes (300):
SIX3, HS3ST1, KCNJ3, LCMT2, CLDN11, SCIN, MSR1, RP11-93O17.2, NEUROD2, GPM6A, NMD3, LRRC69, PRRT2, ARID3A, LPAR4, MED19, SCYL3, AC006509.7, PDGFA, MIXL1, DCD, CDIN1, DPP6, MTHFD2P1, HEPACAM,
PLEKHA3, PLAG1, NOVA1, RP11-113I24.1, KLLN, ZNF333, ZNF302, PPM1K, PPM1N, NCALD, SOX11, MIX23, FANCD2, PTGR3, CRB1, CARMIL1, RP11-628J14.1, CACNA1A, TNFSF13B, RPSAP48, ME2, ZNF688, DNMT3A, SHOX, FAM124A,
DAAM1, BTN3A2, RNF152, BMPR1B, NABP1, PHACTR1, ZNF26, GMFB, MRPS23, PCDHGA10, B3GNT7, USP8, ZNG1E, GFOD1, ANKS1B, NPM1P40, MORC2, NEUROD1, RAB12, RP3-499B10.3, SLITRK2, TTC39C, SLC25A48, RPS6KA6, GPR85,
INPP5F, RASGEF1B, FGF23, UBE2N, SLC60A2P1, RPGRIP1, METTL2A, DIS3L, PCDHB1, BACH2, CTD-2521M24.4, RBFOX3, AC000367.1, SPATA4, KAT7, MORN3, ZNF280B, AXL, GBP1P1, UBE2D4, LRTM1, AMER2, SINHCAFP3, RP5-928E24.4, PRRG3,
ANKRD1, NTNG1, APOOL, RHOXF2B, USP27X, LYPD4, GABRA3, ZC3H8, EFNA5, ATAD3C, DCUN1D3, MYADML, SLITRK5, SCLY, RP11-354K4.1, MARCHF6, PRXL2C, MAFF, NEDD4L, CCNI2, PAQR8, GREM1, SP110, VRK3, PGBD4,
GABBR2, SEZ6, CCDC170, MYO15A, PAN3, RP11-154D6.2, C16orf54, SHH, MARVELD3, SRGAP1, RP11-484L7.1, CRIPT, KCNJ15, GDPGP1, PPP3CA, CHST5, RP11-38O23.4, ADD2, RP11-179A10.2, RPS3AP46, EMP2, ZNF3, COMMD4, SENP5, VLDLR,
UBTFL11, ARHGEF26, RBM22P2, BROX, NDUFV3, C5orf63, RP11-2I17.1, SSH1, WDR31, XPNPEP3, SLC24A2, HINFP, RP11-43P5.1, PLD5, ST8SIA1, BTBD9, TRIM41, WIPF3, BUB3, TIMM50, ZNF268, EEF1A1P31, CPB1, ARID5B, SLC30A7,
MOGAT3, HMGN1P14, DACT3, MAST3, KLRK1, ABHD18, PDZD7, CELF4, FAM184B, DDX4, RP11-680E19.1, ZNF121, PITX1, LRRK1, SFXN5, DNAJC21, STK31, C3orf70, SENP2, CYP2C19, BCDIN3D, MARVELD2, KIN, GP2, AC004953.1,
PARD6B, MARCKSL1P2, SALL4, DPPA3, LRAT, EFR3B, HNRNPA1P54, B3GAT2, BCL11A, GPALPP1, APOBEC3D, FZD7, NOG, RP11-462B18.1, SEPTIN12, AC073055.2, HIF3A, SLC60A1, ESRRB, C14orf39, ERCC4, HNF4A, GTF2IP13, RAD52, BPNT1,
KCNJ2, RAB2B, SCGB2A2, ATP5F1EP2, SLC13A5, TCL1B, SSR1, KIR3DX1, SYT14, YWHAQP5, PCDH9, ZNF414, MLLT3, TBR1, CEP43, CICP27, MEMO1, FAM76A, EYA1, TTC17, FAM161A, CFAP251, KNL1, ZNF788P, IDO2,
RPGRIP1L, RP11-324H7.1, B3GALT1, RRN3P3, RPL23AP15, MS4A2, CD47, ZNF283, F2RL3, HNRNPA1P3, TEX11, RP11-44M6.3, INPP5B, ZNF843, CACNG8, KCNJ6, BTBD7P1, RP1-34L19.1, CNKSR2, RP11-286N22.8, BUB3P1, RPL12P13, AFMID, THRB, DAW1,
RNF122, PDCD4, MYOG, CRX, BUB1, SLC4A8, NEK5, RAD54L2, SPG7, ADNP, MEIS1, DNAH3, CNTLN, TMEM266, LIPH, HS3ST3B1, CTC-281F24.3, LIN52, LMOD3, H2BC26, NAALADL2, BUB1B, AC008686.1, RP11-312J18.5, SKA1
